# LysE (Lysozyme E)

Organism: Drosophila melanogaster
Source: TransmiR v3, ChIP-seq

Level 1: binding at a predicted promoter (192):
dme-mir-2493, dme-mir-2281, dme-mir-4983, dme-mir-4918, dme-mir-9371, dme-mir-308, dme-mir-4913, dme-mir-4940, dme-mir-4914, dme-mir-1013, dme-mir-1015, dme-mir-312, dme-mir-124, dme-mir-9380, dme-mir-954, dme-mir-9379, dme-mir-4981, dme-mir-1001, dme-mir-252, dme-mir-303, dme-mir-996, dme-mir-2b-2, dme-mir-4959, dme-mir-277, dme-mir-929,
dme-mir-2283, dme-mir-998, dme-mir-2280, dme-mir-11, dme-mir-276a, dme-mir-992, dme-mir-4955, dme-mir-3645, dme-mir-9388, dme-mir-973, dme-mir-2282, dme-mir-4964, dme-mir-287, dme-mir-995, dme-mir-1016, dme-mir-190, dme-mir-4962, dme-mir-263a, dme-mir-999, dme-mir-4943, dme-mir-311, dme-mir-4960, dme-mir-310, dme-mir-9372, dme-mir-iab-4,
dme-mir-4952, dme-mir-991, dme-mir-9374, dme-mir-281-1, dme-mir-4969, dme-mir-1017, dme-mir-92a, dme-mir-9383, dme-mir-997, dme-mir-4958, dme-mir-282, dme-mir-1008, dme-mir-986, dme-mir-1012, dme-mir-9370, dme-mir-4978, dme-mir-982, dme-bantam, dme-mir-972, dme-mir-318, dme-mir-1006, dme-mir-284, dme-mir-275, dme-mir-2495, dme-mir-283,
dme-mir-9382, dme-mir-9c, dme-mir-4910, dme-mir-970, dme-mir-4971, dme-mir-4965, dme-mir-9373, dme-mir-317, dme-mir-10, dme-mir-4946, dme-mir-4977, dme-mir-92b, dme-mir-13a, dme-mir-4968, dme-mir-184, dme-mir-988, dme-mir-12, dme-mir-4985, dme-mir-7, dme-mir-306, dme-mir-4945, dme-mir-313, dme-mir-2500, dme-mir-980, dme-mir-79,
dme-mir-4951, dme-mir-3643, dme-mir-987, dme-mir-1000, dme-mir-965, dme-mir-1003, dme-mir-4948, dme-mir-87, dme-mir-100, dme-mir-4953, dme-mir-2b-1, dme-mir-9b, dme-mir-4963, dme-mir-4967, dme-mir-14, dme-mir-278, dme-mir-33, dme-mir-2497, dme-mir-9384, dme-mir-304, dme-mir-4972, dme-mir-1004, dme-mir-193, dme-mir-2492, dme-mir-125,
dme-mir-280, dme-mir-3642, dme-mir-1010, dme-mir-994, dme-mir-iab-8, dme-mir-4982, dme-mir-3641, dme-mir-4973, dme-mir-307a, dme-mir-3644, dme-mir-4954, dme-mir-4987, dme-mir-2498, dme-mir-990, dme-mir-2a-1, dme-mir-9369, dme-mir-276b, dme-mir-375, dme-mir-971, dme-mir-10404, dme-mir-4912, dme-mir-4956, dme-mir-13b-1, dme-mir-1005, dme-mir-4974,
dme-mir-2489, dme-mir-305, dme-mir-8, dme-mir-993, dme-mir-2496, dme-mir-4970, dme-let-7, dme-mir-4975, dme-mir-11182, dme-mir-2279, dme-mir-4980, dme-mir-281-2, dme-mir-9377, dme-mir-4984, dme-mir-4942, dme-mir-4961, dme-mir-2501, dme-mir-34, dme-mir-4915, dme-mir-315, dme-mir-966, dme-mir-974, dme-mir-967, dme-mir-1007, dme-mir-2a-2,
dme-mir-4944, dme-mir-9375, dme-mir-9385, dme-mir-4957, dme-mir-4909, dme-mir-279, dme-mir-2c, dme-mir-13b-2, dme-mir-4919, dme-mir-4911, dme-mir-4949, dme-mir-927, dme-mir-31a, dme-mir-9378, dme-mir-2535b, dme-mir-1009, dme-mir-2494
